Organism: Homo sapiens
Source: KEA3, ARCHS4.coexp library
Content: genes co-expressed with the kinase across public RNA-seq samples

Co-expressed genes (300):
PLEKHA3, ARID3A, NACA4P, TSLIG1, LRRC69, MCF2L2, MEMO1, NEK8, TRDD1, ELOCP13, RPS27L, DDTL, HOOK3, NMTRS-TGA3-1, RAB12, AP1M1, ELOCP9, RILPL1, GRAMD4P3, RNF168, CDKL1, MORC2, IGHD4-23, PIAS2, PDZD7,
IGHD5-12, NABP1, RHOXF2B, SLC60A2P1, AP4S1, PSG2, RSRC1, RHD, SINHCAFP3, IGHD1-26, CEP41, AHDC1, CHST12, PPARA, ZNF891, ZNF397, LRTOMT, CD47, FAM124A, FAM221A, STAG2, ZNF527, DOCK7, IGHD4OR15-4B, KCNG4,
TNFSF13B, MAFF, ZNF414, CRIPT, EIF5AL1, IGHD1-20, KRTAP5-14P, NEDD4L, ZNG1C, HYPK, HTATSF1P1, COX7B, MARVELD2, THRB, NEGR1, TMEM68, BTBD7P1, ZNF713, METTL21A, OXA1L, GPR35, MPV17L, USP27X, TLCD2, ZC3H8,
BMPR1B, PTGIR, CNOT6L, MYO10, IGHD7-27, MIXL1, LRRC57, GTF2H5, SENP2, DNMT3A, DMAC2L, TRIM41, KCNJ2, WIPF2, SLC35E3, RPS6KA5, USP8, NIFKP4, APOOL, RO60, ZNF320, ASB3, ATAD3C, NTNG1, CNNM2,
DCUN1D3, IGHD2-21, HS3ST1, BROX, TIMM50, CADM1, IGHD6-25, ZNF557, RBM22P2, ZNF333, PDE11A, ZNF688, SPG7, CMC2, IGHD5-18, MTND4P24, IGHD4OR15-4A, IGHV1OR16-2, SCLY, PPIAL4G, CACNA1D, PPM1K, OSBPL6, PARD6B, SFI1,
DAAM1, HLA-DQA1, ADAMTSL3, GMFB, YIPF4, LPAR4, PTGR3, KCNJ3, APOBEC3D, XPNPEP3, KLLN, TRIM60P10Y, GPM6A, CEP43, PLD5, IGHD3OR15-3A, BCDIN3D, NAALADL2, SLITRK2, GON4L, GBP1P1, IGHD1-14, GPR85, HMGN1P14, CNR2,
WTIP, PDGFA, SCYL3, ZNF66, TRBD1, IGHVII-67-1, TRDD2, TTC7B, EMX2, SLITRK4, RPLP0P2, ZNF716, CCNI2, COX17, IGHD1-7, UBTFL9, NOG, PRRG3, SHOX, ZBTB8A, CACNA1A, MIX23, VRK3, NPM1P40, IGHD4-17,
FAM184B, IGHD1OR15-1A, IGHD1-1, LRRC37A, MAVS, TFAP4, IGHD5-24, LRAT, PLAG1, DAW1, ZNF70, MARVELD3, TMEM106B, CICP27, LPIN3, SLITRK5, IGHD6-19, IGHD5OR15-5A, SCIN, SP100, EML6, GFOD1, ZNF793, SPATA17, RNF122,
LRTM1, CPEB1, FGF23, RPL23AP48, DNASE1, FLVCR1, TTC39C, MOGAT3, IGHD4-11, ZNF26, ZNG1E, RPL31P11, IGHD4-4, IRF2BPL, GABBR2, LMOD3, AFMID, LIPH, PAQR7, SUZ12P1, IGHVIII-22-2, SPATA4, METTL2A, SCAND2P, MTCO1P22,
EMP2, ZNF90, TSPY16P, SULT1A1, NPFFR1, GPLD1, CA5A, IGHD6-6, FBXO48, SSTR2, NEUROD1, NMD3, MARCKSL1P2, LCMT2, SNX22, RNF152, RAD54L2, SENP5, IGHD3OR15-3B, SLC25A48, ALG14, IGHD1OR15-1B, NEUROD2, PCDHB1, GSTO2,
IGHD6-13, RNF150, NDUFV3, ELOC, P2RX5-TAX1BP3, CYP3A5, PRICKLE4, S1PR2, IGHD5OR15-5B, PGBD4, TSPY21P, BPNT1, PLCE1, SHISA9, ZNF302, MTHFD2P1, FBXL18, HNRNPA1P54, RPSAP48, ERCC4, FOXP1, ZBTB20, RAD52, TRIM72, TRDD3,
ZNF121, EXOSC6, TMEM212, LYPD4, ZBTB8B, BTBD9, HEPACAM, SYT14, CCDC122, MYLK3, KCNJ15, IGHD5-5, TRIM13, TTC28, LIN52, GDPGP1, MAST4, EI24, DPPA4, MAS1, SLC25A45, MYO15A, BTN3A2, DPP6, RPS3AP46

Kinase: RPS6KA6 (ribosomal protein S6 kinase A6)
